# glutathione synthetase deficiency

Organism: Homo sapiens
Source: DISEASES (Jensen lab), knowledge channel; confidence from 1 to 5

An amino acid metabolic disorder characterized by the lack of glutathione production.

Genes annotated directly (1):
- GSS (glutathione synthetase): confidence 5, MedlinePlus

Identifier: DOID:0080699
Synonyms: deficiency of glutathione synthase; deficiency of glutathione synthetase; GSSD; INHERITED GLUTATHIONE SYNTHETASE DEFICIENCY; pyroglutamic acidemia; pyroglutamic aciduria
Parent terms: is a amino acid metabolic disorder
